Organism: Homo sapiens
Source: miEAA, GO Annotations indirect mature

microRNAs (299):
hsa-let-7b-5p, hsa-let-7c-3p, hsa-let-7c-5p, hsa-miR-1-3p, hsa-miR-101-3p, hsa-miR-101-5p, hsa-miR-105-5p, hsa-miR-106a-5p, hsa-miR-106b-5p, hsa-miR-10a-5p, hsa-miR-10b-5p, hsa-miR-1207-5p, hsa-miR-1229-3p, hsa-miR-1238-3p, hsa-miR-124-3p, hsa-miR-1247-5p, hsa-miR-1260b, hsa-miR-127-3p, hsa-miR-1277-3p, hsa-miR-129-5p, hsa-miR-1305, hsa-miR-1323, hsa-miR-1324, hsa-miR-133a-3p, hsa-miR-134-5p,
hsa-miR-1343-5p, hsa-miR-135b-5p, hsa-miR-136-5p, hsa-miR-138-5p, hsa-miR-139-5p, hsa-miR-140-5p, hsa-miR-144-3p, hsa-miR-145-5p, hsa-miR-146a-5p, hsa-miR-146b-5p, hsa-miR-148b-3p, hsa-miR-152-3p, hsa-miR-153-5p, hsa-miR-155-5p, hsa-miR-15a-5p, hsa-miR-15b-5p, hsa-miR-16-5p, hsa-miR-17-5p, hsa-miR-181a-5p, hsa-miR-185-3p, hsa-miR-186-5p, hsa-miR-18a-5p, hsa-miR-1910-3p, hsa-miR-193b-5p, hsa-miR-195-5p,
hsa-miR-197-3p, hsa-miR-199a-5p, hsa-miR-200b-3p, hsa-miR-200c-3p, hsa-miR-204-5p, hsa-miR-206, hsa-miR-208a-5p, hsa-miR-208b-5p, hsa-miR-20a-5p, hsa-miR-20b-5p, hsa-miR-21-5p, hsa-miR-211-5p, hsa-miR-214-3p, hsa-miR-218-5p, hsa-miR-221-3p, hsa-miR-223-3p, hsa-miR-23a-3p, hsa-miR-23b-3p, hsa-miR-24-3p, hsa-miR-2467-3p, hsa-miR-25-3p, hsa-miR-2681-5p, hsa-miR-26b-5p, hsa-miR-27a-3p, hsa-miR-27a-5p,
hsa-miR-27b-3p, hsa-miR-296-5p, hsa-miR-29a-3p, hsa-miR-29a-5p, hsa-miR-302f, hsa-miR-3064-3p, hsa-miR-30a-3p, hsa-miR-30a-5p, hsa-miR-30b-5p, hsa-miR-30c-5p, hsa-miR-30d-5p, hsa-miR-30e-5p, hsa-miR-31-5p, hsa-miR-3118, hsa-miR-3124-3p, hsa-miR-3126-5p, hsa-miR-3133, hsa-miR-3140-3p, hsa-miR-3150a-3p, hsa-miR-3151-5p, hsa-miR-3164, hsa-miR-3166, hsa-miR-3175, hsa-miR-3177-5p, hsa-miR-3194-3p,
hsa-miR-32-3p, hsa-miR-32-5p, hsa-miR-3200-5p, hsa-miR-320a-3p, hsa-miR-320b, hsa-miR-320c, hsa-miR-320d, hsa-miR-326, hsa-miR-328-3p, hsa-miR-329-3p, hsa-miR-335-3p, hsa-miR-335-5p, hsa-miR-338-5p, hsa-miR-34a-5p, hsa-miR-34b-3p, hsa-miR-34c-5p, hsa-miR-3609, hsa-miR-362-3p, hsa-miR-3622a-3p, hsa-miR-3622b-3p, hsa-miR-363-3p, hsa-miR-367-3p, hsa-miR-3680-3p, hsa-miR-3689d, hsa-miR-3714,
hsa-miR-371a-3p, hsa-miR-372-3p, hsa-miR-373-3p, hsa-miR-375-3p, hsa-miR-3910, hsa-miR-3923, hsa-miR-410-3p, hsa-miR-424-5p, hsa-miR-4251, hsa-miR-4253, hsa-miR-4278, hsa-miR-4283, hsa-miR-4287, hsa-miR-4292, hsa-miR-4318, hsa-miR-4329, hsa-miR-4429, hsa-miR-4446-5p, hsa-miR-4456, hsa-miR-4468, hsa-miR-4474-3p, hsa-miR-4477a, hsa-miR-4489, hsa-miR-4492, hsa-miR-4498,
hsa-miR-449a, hsa-miR-4501, hsa-miR-4505, hsa-miR-450b-5p, hsa-miR-4651, hsa-miR-4667-5p, hsa-miR-4668-5p, hsa-miR-4685-3p, hsa-miR-4691-5p, hsa-miR-4693-5p, hsa-miR-4700-5p, hsa-miR-4704-3p, hsa-miR-4708-3p, hsa-miR-4715-3p, hsa-miR-4731-5p, hsa-miR-4736, hsa-miR-4742-5p, hsa-miR-4755-5p, hsa-miR-4760-5p, hsa-miR-4761-3p, hsa-miR-4763-3p, hsa-miR-4774-5p, hsa-miR-4793-5p, hsa-miR-4795-5p, hsa-miR-4796-3p,
hsa-miR-490-3p, hsa-miR-493-3p, hsa-miR-495-3p, hsa-miR-497-5p, hsa-miR-499a-3p, hsa-miR-5001-5p, hsa-miR-5006-3p, hsa-miR-501-5p, hsa-miR-504-5p, hsa-miR-506-3p, hsa-miR-507, hsa-miR-5088-3p, hsa-miR-5093, hsa-miR-511-3p, hsa-miR-515-5p, hsa-miR-5196-3p, hsa-miR-5197-5p, hsa-miR-519d-3p, hsa-miR-519d-5p, hsa-miR-519e-5p, hsa-miR-520h, hsa-miR-524-5p, hsa-miR-526b-3p, hsa-miR-532-5p, hsa-miR-541-3p,
hsa-miR-545-3p, hsa-miR-548ac, hsa-miR-548ae-3p, hsa-miR-548ah-3p, hsa-miR-548ah-5p, hsa-miR-548aj-3p, hsa-miR-548am-3p, hsa-miR-548aq-3p, hsa-miR-548bb-3p, hsa-miR-548d-3p, hsa-miR-548h-3p, hsa-miR-548j-3p, hsa-miR-548o-3p, hsa-miR-548x-3p, hsa-miR-548z, hsa-miR-557, hsa-miR-5582-5p, hsa-miR-5585-3p, hsa-miR-561-3p, hsa-miR-5691, hsa-miR-5695, hsa-miR-570-3p, hsa-miR-5787, hsa-miR-582-3p, hsa-miR-592,
hsa-miR-605-3p, hsa-miR-6077, hsa-miR-608, hsa-miR-6132, hsa-miR-619-3p, hsa-miR-623, hsa-miR-627-3p, hsa-miR-651-3p, hsa-miR-6511a-5p, hsa-miR-6511b-5p, hsa-miR-654-5p, hsa-miR-655-5p, hsa-miR-657, hsa-miR-670-3p, hsa-miR-6749-3p, hsa-miR-6753-5p, hsa-miR-6756-5p, hsa-miR-6761-3p, hsa-miR-6761-5p, hsa-miR-6763-5p, hsa-miR-6765-3p, hsa-miR-6766-5p, hsa-miR-6769a-5p, hsa-miR-6769b-5p, hsa-miR-6782-5p,
hsa-miR-6789-5p, hsa-miR-6791-5p, hsa-miR-6792-3p, hsa-miR-6805-3p, hsa-miR-6807-5p, hsa-miR-6808-5p, hsa-miR-6809-5p, hsa-miR-6811-5p, hsa-miR-6814-5p, hsa-miR-6815-3p, hsa-miR-6820-3p, hsa-miR-6824-5p, hsa-miR-6825-5p, hsa-miR-6832-3p, hsa-miR-6836-5p, hsa-miR-6838-5p, hsa-miR-6851-5p, hsa-miR-6852-5p, hsa-miR-6862-5p, hsa-miR-6873-5p, hsa-miR-6875-5p, hsa-miR-6878-5p, hsa-miR-6884-3p, hsa-miR-6893-5p, hsa-miR-7-1-3p,
hsa-miR-7-2-3p, hsa-miR-7-5p, hsa-miR-7113-5p, hsa-miR-7150, hsa-miR-7153-5p, hsa-miR-744-5p, hsa-miR-762, hsa-miR-7844-5p, hsa-miR-7845-5p, hsa-miR-8061, hsa-miR-8066, hsa-miR-8089, hsa-miR-8485, hsa-miR-892a, hsa-miR-9-3p, hsa-miR-9-5p, hsa-miR-92a-2-5p, hsa-miR-92a-3p, hsa-miR-92b-3p, hsa-miR-93-5p, hsa-miR-935, hsa-miR-939-5p, hsa-miR-940, hsa-miR-9500

microRNA set: negative regulation of ossification (GO:0030279)
